Organism: Caenorhabditis elegans
Source: Gene Ontology annotations
Aspect: molecular function
Evidence codes: IBA biological aspect of ancestor; IDA direct assay; IEA electronic annotation

Genes annotated directly (5):
- exp-2 (BTB domain-containing protein): enables, IDA PMID:10632580
- unc-103: enables, IBA
- irk-2: contributes to, IBA | enables, IEA
- irk-3: contributes to, IBA | enables, IEA
- irk-1: enables, IDA PMID:23152612; IEA

GO term: inward rectifier potassium channel activity
Enables the transmembrane transfer of a potassium ion by an inwardly-rectifying voltage-gated channel. An inwardly rectifying current-voltage relation is one where at any given driving force the inward flow of K+ ions exceeds the outward flow for the opposite driving force. The inward-rectification is due to a voltage-dependent block of the channel pore by a specific ligand or ligands, and as a result the macroscopic conductance depends on the difference between membrane voltage and the K+ equilibrium potential rather than on membrane voltage itself.
Identifier: GO:0005242
Synonyms: Kir channel activity
Parent terms: is a voltage-gated potassium channel activity; is a ligand-gated monoatomic cation channel activity
